# ABarpapp

Organism: Caenorhabditis elegans
Source: WormBase anatomy annotations

embryonic cell

Genes expressed here (5):
- elt-6 (Transcription factor elt-6): WBPaper00004833
- hcp-3 (Histone H3-like centromeric protein hcp-3): uncertain, WBPaper00005281
- egl-18 (Putative transcription factor egl-18): WBPaper00004833
- hlh-2 (Helix-loop-helix protein hlh-2): WBPaper00002826
- ceh-37 (Homeobox domain-containing protein;Homeobox protein ceh-37): WBPaper00046864

Genes expressed here: WBPaper00040986 (28):
tbx-37, aptf-4, hmg-1.2, mep-1, sdz-38, egl-27, sea-1, sdc-2, ZK185.1, isw-1, ceh-32, F16B12.6, mml-1, B0310.2, skr-8, attf-2, eef-1A.1, fkh-4, cdc-5L, madf-10, cnd-1, lin-13, nfyb-1, C25D7.10, tbx-11,
eor-1, lsy-27, swsn-7

Identifier: WBbt:0006514
Parent terms: is a embryonic cell
